Organism: Caenorhabditis elegans
Source: WormEnrichr library InterPro Domains 2019
Set type: genes whose proteins contain a domain or belong to a family

Genes (30):
- dpy-31 (Zinc metalloproteinase dpy-31)
- hch-1 (Zinc metalloproteinase nas-34)
- nas-1 (Zinc metalloproteinase nas-1)
- nas-10 (Zinc metalloproteinase nas-10)
- nas-11 (Zinc metalloproteinase nas-11)
- nas-12 (Zinc metalloproteinase nas-12)
- nas-13 (Zinc metalloproteinase nas-13)
- nas-14 (Zinc metalloproteinase nas-14)
- nas-15 (Zinc metalloproteinase nas-15)
- nas-17 (Zinc metalloproteinase nas-17)
- nas-21 (Zinc metalloproteinase-like protein nas-21)
- nas-23 (Zinc metalloproteinase nas-23)
- nas-25 (Zinc metalloproteinase nas-25)
- nas-27 (Zinc metalloproteinase nas-27)
- nas-28 (Zinc metalloproteinase nas-28)
- nas-29 (Zinc metalloproteinase nas-29)
- nas-30 (Zinc metalloproteinase nas-30)
- nas-31 (Zinc metalloproteinase nas-31)
- nas-32 (Zinc metalloproteinase nas-32)
- nas-33 (Zinc metalloproteinase nas-33)
- nas-36 (Zinc metalloproteinase nas-36)
- nas-37 (Zinc metalloproteinase nas-37)
- nas-38 (Zinc metalloproteinase nas-38)
- nas-4 (Metalloendopeptidase;Zinc metalloproteinase nas-4)
- nas-5 (Zinc metalloproteinase nas-5)
- nas-6 (Metalloendopeptidase;Zinc metalloproteinase nas-6)
- nas-7 (Zinc metalloproteinase nas-7)
- nas-8 (Zinc metalloproteinase nas-8)
- nas-9 (Zinc metalloproteinase nas-9)
- toh-1 (Zinc metalloproteinase nas-26)

Set: Astacin-like metallopeptidase domain
